GO term: Ras protein signal transduction
Species: Caenorhabditis elegans
Database: Gene Ontology annotations
Description: An intracellular signaling cassette in which a small monomeric GTPase of the Ras subfamily relays a signal.
Identifier: GO:0007265
Synonyms: Ras mediated signal transduction
Parent terms: is a small GTPase-mediated signal transduction
Aspect: biological process
Evidence codes: IBA biological aspect of ancestor; IDA direct assay; IGI genetic interaction

Genes annotated directly (8):
- pac-1 (GTPase-activating protein pac-1;PH domain-containing protein;Rho-GAP domain-containing protein): involved in, IDA PMID:8288633
- mpk-1 (Mitogen-activated protein kinase mpk-1): involved in, IGI with let-60 PMID:11861555
- bar-1 (Beta-catenin/armadillo-related protein 1): involved in, IGI with let-60 PMID:11063687
- eor-1 (C2H2-type domain-containing protein;Zinc finger protein): involved in, IGI with lin-1 PMID:12130541
- ksr-2 (Kinase suppressor of Ras B): involved in, IGI with let-60 PMID:11882296; IBA
- lin-45 (Raf homolog serine/threonine-protein kinase): involved in, IGI with let-60 PMID:11861555
- mek-2 (Dual specificity mitogen-activated protein kinase kinase mek-2): involved in, IGI with let-60 PMID:11861555
- cav-1 (Caveolin;Caveolin-1): involved in, IGI with mpk-1 PMID:10559886

Genes annotated directly: involved in, IBA (14):
rgef-1, ras-1, plc-1, brap-2, sos-1, ksr-1, R05G6.10, pxf-1, rgl-1, ral-1, ras-2, let-60, epac-1, Y34B4A.4
